# decreased susceptibility to bacterial infection induced morbidity/mortality

Organism: Mus musculus
Source: Mouse Genome Informatics, Mammalian Phenotype annotations of single-gene genotypes

reduced likelihood that an organism will display the expected moribund state caused by a bacterial invasion or from components of or toxins produced by bacteria

Genes whose perturbation gives this phenotype (43):
- Tap1 (transporter 1, ATP-binding cassette, sub-family B (MDR/TAP)): Tap1<tm1Arp>/Tap1<tm1Arp> PMID:17562770
- Plekha7 (pleckstrin homology domain containing A7): Plekha7<tm1.1Janc>/Plekha7<tm1.1Janc> PMID:26489655
- Gpr108 (G protein-coupled receptor 108): Gpr108<tm1.1Brs>/Gpr108<tm1.1Brs> PMID:30332431
- Apcs (amyloid P component, serum): Apcs<tm1Mpe>/Apcs<tm1Mpe> PMID:11121061
- Ifi35 (interferon-induced protein 35): Ifi35<em1Hhl>/Ifi35<em1Hhl> PMID:29038465
- Antxr2 (anthrax toxin receptor 2): Antxr2<tm1.2Lepp>/Antxr2<tm1.2Lepp> PMID:19617532
- Ptpn6 (protein tyrosine phosphatase, non-receptor type 6): Ptpn6<m1Btlr>/Ptpn6<m1Btlr> PMID:18806225
- Gucy2c (guanylate cyclase 2c): Gucy2c<tm1Gar>/Gucy2c<tm1Gar> PMID:9294128
- Nfkbib (nuclear factor of kappa light polypeptide gene enhancer in B cells inhibitor, beta): Nfkbib<tm1Bal>/Nfkbib<tm1Bal> PMID:20740013; Nfkbib<tm1.2Rsch>/Nfkbib<tm1.2Rsch> PMID:20975042
- Tnfsf10 (tumor necrosis factor (ligand) superfamily, member 10): Tnfsf10<tm1Mjs>/Tnfsf10<tm1Mjs> PMID:14702109
- Ctsg (cathepsin G): Ctsg<tm1.1Roes>/Ctsg<tm1.1Roes> PMID:10714686
- Cyld (CYLD lysine 63 deubiquitinase): Cyld<tm1Jdgl>/Cyld<tm1Jdgl> PMID:17723219
- Cxcr2 (C-X-C motif chemokine receptor 2): Cxcr2<tm1Mwm>/Cxcr2<tm1Mwm> PMID:24509076
- Sdc1 (syndecan 1): Sdc1<tm1Cma>/Sdc1<tm1Cma> PMID:16299282
- Spp1 (secreted phosphoprotein 1): Spp1<Ric-r>/Spp1<+> PMID:6417017
- Casp12 (caspase 12): Casp12<tm1Dwni>/Casp12<tm1Dwni> PMID:16625199
- Elane (elastase, neutrophil expressed): Elane<tm1(cre)Roes>/Elane<tm1(cre)Roes> PMID:10714686; Elane<tm1Sds>/Elane<tm1Sds> PMID:9585238
- Pilrb1 (paired immunoglobin-like type 2 receptor beta 1): Pilrb1<tm1Pgh>/Pilrb1<tm1Pgh> PMID:20065029
- Plekhm2 (pleckstrin homology and RUN domain containing M2): Plekhm2<tm1a(EUCOMM)Wtsi>/Plekhm2<tm1a(EUCOMM)Wtsi> PMID:26268777
- Il15 (interleukin 15): Il15<tm1Imx>/Il15<tm1Imx> PMID:12816981
- Fcmr (Fc fragment of IgM receptor): Fcmr<tm1Mak>/Fcmr<tm1Mak> PMID:23359703
- S100a9 (S100 calcium binding protein A9 (calgranulin B)): S100a9<tm1Nck>/S100a9<tm1Nck> PMID:17767165
- Cd14 (CD14 antigen): Cd14<tm1Smg>/Cd14<tm1Smg> PMID:8612135
- Siglech (sialic acid binding Ig-like lectin H): Siglech<tm1.1Ksat>/Siglech<tm1.1Ksat> PMID:22177923
- Icam1 (intercellular adhesion molecule 1): Icam1<tm1Jcgr>/Icam1<tm1Jcgr> PMID:7911822
- Ccr1 (C-C motif chemokine receptor 1): Ccr1<tm1Cge>/Ccr1<tm1Cge> PMID:15557190
- Adgre5 (adhesion G protein-coupled receptor E5): Adgre5<tm1Kake>/Adgre5<tm1Kake> PMID:17158902
- Pglyrp2 (peptidoglycan recognition protein 2): Pglyrp2<tm1Lky>/Pglyrp2<tm1Lky> PMID:15340057
- Hectd3 (HECT domain E3 ubiquitin protein ligase 3): Hectd3<tm1Lex>/Hectd3<tm1Lex> PMID:29920190
- Nmi (N-myc (and STAT) interactor): Nmi<em1Hhl>/Nmi<em1Hhl> PMID:29038465
- Cd47 (CD47 antigen (Rh-related antigen, integrin-associated signal transducer)): Cd47<tm1Fpl>/Cd47<tm1Fpl> PMID:18453616
- Usp15 (ubiquitin specific peptidase 15): Usp15<L749R>/Usp15<L749R> PMID:27721430
- Fut2b (fucosyltransferase 2B): Sec1<em1Cya>/Sec1<em1Cya> PMID:35696408
- Rag2 (recombination activating gene 2): Rag2<tm1Fwa>/Rag2<tm1Fwa> PMID:17082625
- Vtcn1 (V-set domain containing T cell activation inhibitor 1): Vtcn1<tm1Lpc>/Vtcn1<tm1Lpc> PMID:19109567
- Cxcl5 (C-X-C motif chemokine ligand 5): Cxcl5<tm1Gscw>/Cxcl5<tm1Gscw> PMID:20643340; Cxcl5<tm1.1Mkch>/Cxcl5<tm1.1Mkch> PMID:24509076
- Pla2g7 (phospholipase A2, group VII (platelet-activating factor acetylhydrolase, plasma)): Pla2g7<tm1.1Mcap>/Pla2g7<tm1.1Mcap> PMID:20531249
- N4bp1 (NEDD4 binding protein 1): N4bp1<tm1.2Vmd>/N4bp1<tm1.2Vmd> PMID:32971525
- Terf2ip (telomeric repeat binding factor 2, interacting protein): Terf2ip<Gt(XD108)Byg>/Terf2ip<+> PMID:20622870
- Otud7b (OTU domain containing 7B): Otud7b<tm1Dgen>/Otud7b<tm1Dgen> PMID:23334419
- Sros1 (non-coding RNA suppressor of Stat1): Sros1<em1Caox>/Sros1<em1Caox> PMID:31740800
- Mycl (Mycl proto-oncogene, bHLH transcription factor): Mycl<tm1.1Kmm>/Mycl<tm1.1Kmm> PMID:24509714
- Tlr2 (toll-like receptor 2): Tlr2<tm1Aki>/Tlr2<tm1Aki> PMID:17475877; Tlr2<tm1Kir>/Tlr2<tm1Kir> PMID:17353199

Identifier: MP:0009789
Synonyms: decreased bacterial infection induced morbidity/mortality; decreased sensitivity to bacterial infection induced morbidity/mortality; increased resistance to bacterial infection induced morbidity/mortality
Parent terms: is a decreased susceptibility to bacterial infection; is a decreased susceptibility to infection induced morbidity/mortality
